Organism: Homo sapiens
Source: Harmonizome dataset DisGeNET Gene-Disease Associations
Set type: disease
Association: gene-disease associations curated from genetic association studies
Measurement: genetic association by data aggregation from genome-wide association and other genetic association studies

Genes (17):
USP9X, CHST3, CTNNB1, FUCA1, SUZ12, IFT122, FAH, COL2A1, APC, DDRGK1, INSR, PITX2, HSPG2, BCS1L, HLA-DQA1, B3GAT3, HLA-DQB1

Gene set: Abnormality Of The Abdominal Wall
The presence of any abnormality affecting the abdominal wall. (Human Phenotype Ontology, HP_0004298)
Link: https://www.disgenet.org/browser/0/1/0/C4021664
